UBR1
Homo sapiens, miEAA, miRTarBase mature

microRNAs (12):
- hsa-miR-3928-5p
- hsa-miR-3612
- hsa-miR-6796-3p
- hsa-miR-25-3p
- hsa-miR-193b-3p
- hsa-miR-1827
- hsa-miR-92a-3p
- hsa-miR-650
- hsa-miR-873-5p
- hsa-miR-4695-5p
- hsa-miR-6806-3p
- hsa-miR-93-5p
